Organism: Danio rerio
Source: Gene Ontology annotations
Aspect: molecular function
Evidence codes: IBA biological aspect of ancestor; IEA electronic annotation; ISS sequence or structural similarity

Genes annotated directly (5):
- nt5c2b: enables, IBA; IEA
- nt5c2a: enables, IEA
- nt5m: enables, IEA
- nt5e: enables, IEA
- nt5c3a: enables, IEA; ISS; IBA

Genes annotated directly: enables, IEA; IBA (4):
nt5c1aa, nt5c1ab, nt5c1bb, wu:fc97h11

Further genes annotated to more specific terms (1):
- hddc2 (HD domain containing 2)

GO term: 5'-nucleotidase activity
Catalysis of the reaction: a nucleoside 5'-phosphate + H2O = a nucleoside + phosphate.
Identifier: GO:0008253
Synonyms: 5' nucleotidase activity
Parent terms: is a nucleotidase activity
Child terms with annotated genes: 5'-deoxynucleotidase activity (1)
